# PVPR(WBbt:0004078)

Organism: Caenorhabditis elegans
Source: WormEnrichr library Anatomic Associations WormBase 2018
Set type: genes associated with an anatomical structure

Genes (19):
pdf-1, nhr-67, unc-103, unc-30, unc-53, nlp-7, cho-1, srab-12, ida-1, npr-17, unc-17, dgn-1, inx-10, fmi-1, cam-1, unc-7, mbr-1, inx-7, lin-11
